S18986
Homo sapiens, DGIdb

Targets (4):
- GRIA1 (glutamate ionotropic receptor AMPA type subunit 1): modulator; GuideToPharmacology
- GRIA2 (glutamate ionotropic receptor AMPA type subunit 2): modulator; GuideToPharmacology
- GRIA3 (glutamate ionotropic receptor AMPA type subunit 3): modulator; GuideToPharmacology
- GRIA4 (glutamate ionotropic receptor AMPA type subunit 4): modulator; GuideToPharmacology
